Compound: Pyrrolo-pyrrolone derivative 6
Species: Homo sapiens
Database: Probes & Drugs

Targets (4):
- BRD2 (bromodomain containing 2): biochemical pActivity 7.57
- BRD3 (bromodomain containing 3): biochemical pActivity 7.55
- BRD4 (bromodomain containing 4): biochemical pActivity 7.35
- CREBBP (CREB binding lysine acetyltransferase): biochemical pActivity 7.04
